Organism: Caenorhabditis elegans
Source: WormBase anatomy annotations

Genes expressed here (1):
- ten-1 (EGF-like domain-containing protein;Teneurin-1;Tox-GHH domain-containing protein): WBPaper00025239

Structure: ABplpaapapp
embryonic cell
Identifier: WBbt:0006294
Parent terms: is a embryonic cell
